GO term: RNA strand annealing activity
Species: Xenopus laevis
Database: Gene Ontology annotations
Description: An activity that facilitates the formation of a complementary double-stranded RNA molecule.
Identifier: GO:0033592
Parent terms: is a single-stranded RNA binding; is a catalytic activity, acting on RNA; is a annealing activity
Aspect: molecular function
Evidence codes: ISS sequence or structural similarity

Genes annotated directly: enables, ISS (4):
- fmr1.L (fragile X messenger ribonucleoprotein 1 L homeolog)
- fmr1.S (fragile X messenger ribonucleoprotein 1 S homeolog)
- fxr1.L (FMR1 autosomal homolog 1 L homeolog)
- fxr1.S (FMR1 autosomal homolog 1 S homeolog)
